# BIOCARTA_EGF_PATHWAY

Organism: Mus musculus
Source: MSigDB 2026.2.Mm, BioCarta pathways

EGF Signaling Pathway. The epidermal growth factor (EGF) peptide induces cellular proliferation through the EGF receptor, which has a tyrosine kinase cytoplasmic domain, a single transmembrane domain and an extracellular domain involved in EGF binding and receptor dimerization. Inhibitors of the EGF receptor are being pursued as potential cancer therapies and EGF may stimulate wound healing. Mutation of the EGF receptor has been associated with cancer in humans. The proliferative effects of EGF are signaled through several pathways. Binding of EGF results in EGF receptor dimerization, autophosphorylation of the receptor, and tyrosine phosphorylation of other proteins. The EGF receptor activates ras and the MAP kinase pathway, ultimately causing phosphorylation of transcription factors such as c-Fos to create AP-1 and ELK-1 that contribute to proliferation. Activation of STAT-1 and STAT-3 transcription factors by JAK kinases in response to EGF contributes to proliferative signaling. Phosphatidylinositol signaling and calcium release induced by EGF activate protein kinase C, another component of EGF signaling. Crosstalk of EGF signaling with other pathways make the EGF receptor a junction point between signaling systems.

Members (28):
Csnk2a1, Csnk2a2, Egf, Egfr, Elk1, Fos, Grb2, Hras, Jak1, Jun, Map2k1, Map2k4, Map3k1, Mapk3, Mapk8, Pik3ca, Pik3r1, Plcg1, Prkca, Prkcb, Raf1, Rasa1, Shc1, Sos1, Srf,
Stat1, Stat3, Stat5a
